Organism: Saccharomyces cerevisiae S288C
Source: Alliance of Genome Resources disease annotations
Evidence codes: IEA electronic annotation

Associated genes (1):
- DUR12 (bifunctional urea carboxylase/allophanate hydrolase): implicated via orthology, IEA based on PCCA (Hsa)

Disease: propionic acidemia
An organic acidemia that involes a nonfunctional propionyl CoA carboxylase affecting conversion of amino acids and fats into sugar for energy.
Identifier: DOID:14701
Synonyms: hyperglycinemia with ketoacidosis and leukopenia; ketotic glycinemia; ketotic glycinemias; ketotic hyperglycinemia; ketotic hyperglycinemias; ketotic II glycinemia
Parent terms: is a organic acidemia; is a amino acid metabolic disorder
